# Cancer-associated fibroblast, Colorectum, Colorectal cancer

Organism: Homo sapiens
Source: CellMarker 2.0
Tissue: Colorectum
Condition: Colorectal cancer

Marker genes (3):
- IGFBP7 (insulin like growth factor binding protein 7): experiment (PMID 33898197)
- CALD1 (caldesmon 1): experiment (PMID 33898197)
- CXCL14 (C-X-C motif chemokine ligand 14): experiment (PMID 33898197)

Papers: Colorectal Cancer Stem Cell States Uncovered by Simultaneous Single-Cell Analysis of Transcriptome and Telomeres. Advanced science (Weinheim, Baden-Wurttemberg, Germany) 2021 (PMID 33898197)
